Organism: Homo sapiens
Source: miEAA, NPInter mature

microRNAs (19):
- hsa-miR-96-3p
- hsa-miR-3161
- hsa-miR-668-3p
- hsa-miR-556-3p
- hsa-miR-616-3p
- hsa-miR-548c-3p
- hsa-miR-200a-3p
- hsa-miR-373-3p
- hsa-miR-4311
- hsa-miR-302f
- hsa-miR-302a-3p
- hsa-miR-1227-3p
- hsa-miR-26a-2-3p
- hsa-miR-888-3p
- hsa-miR-137-3p
- hsa-miR-26a-1-3p
- hsa-miR-630
- hsa-miR-200b-3p
- hsa-miR-4252

microRNA set: GAL
